Organism: Homo sapiens
Source: Enrichr library Rummagene signatures
Set type: gene sets mined from supplementary tables of open-access papers
Resource: https://rummagene.com/

Labelled up (151):
ACER3, ACP5, ACTL6A, ADARB2, AMT, ASPRV1, AURKA, AURKB, BANK1, BCAT2, BOK, BORA, BTBD3, CALCRL, CALM1, CAMK1G, CCNB1, CD34, CD48, CD53, CDH5, CDK1, CENPA, CFP, CKS1B,
CKS2, CLEC4E, CNN3, COL18A1, CRISPLD2, CSRP2, CTNNAL1, CXCR3, DCAKD, DDX4, DERA, DGLUCY, DKK1, DLK1, DNMT3A, DNMT3B, DOK2, DUSP22, DUSP3, EBI3, ECSCR, FABP5, FABP5P3, FN1, FSTL1,
G3BP2, GAPT, GCK, GEM, GLA, GRAP, GRAPL, HMGA1, HMGA2, HMGB2, HMGN2, ID1, ID3, IGF1, IGF2BP1, IGF2BP2, IGF2BP3, IKZF2, IL9R, ITGAL, ITPRIPL1, JAM3, KIF2C, KMO, KPNA2,
LGALS1, LHFPL1, LIN28B, LPAR1, LRRC25, LRRC32, MAGED2, MFAP2, MGST3, MPO, MSRB3, MYO7A, NASP, NREP, NRROS, NUDCD2, OCLN, P2RY13, PABPC1L, PABPC4L, PCLAF, PDGFB, PFKFB1, PIK3R6, POSTN,
PPP4C, PTGR1, RAP2C, RASGRP3, RASIP1, RASSF9, RBMX, RBP1, RBP2, SAMSN1, SDC1, SEPHS1, SEPTIN10, SESN1, SHE, SINHCAF, SKP2, SLC18A1, SLIT2, SMOC1, SMS, SNAP23, SNRNP25, SNX2, SORCS2,
SPAAR, ST8SIA1, ST8SIA4, TARBP2, TDG, TENM4, THSD1, TM6SF1, TMEM151B, TNFRSF25, TNNI2, TPM4, TPSAB1, TPSB2, TRIP13, TSPAN14, TSPAN2, TSPAN6, TTPA, TYROBP, UBE2C, ULBP1, ULBP2, ULBP3, VAMP3,
ZCCHC3

Gene list: PMC9795334-mmc3.xlsx-Sheet1-HSC E15 VS ADULT UP
Study: PMC9795334
